Organism: Schizosaccharomyces pombe
Source: PomBase single-locus phenotype annotations

Genes whose perturbation gives this phenotype (3):
- tor1 (TORC2 serine/threonine protein kinase Tor1): tor1delta (deletion, Chromatin immunoprecipitation experiment) PMID:35157728
- rap1 (telomere-binding protein Rap1): rap1delta (deletion, Chromatin immunoprecipitation experiment) PMID:25398909
- cay1 (cactin): cay1delta (deletion, Chromatin immunoprecipitation experiment) PMID:25398909

Phenotype: increased histone H3-K9 acetylation at subtelomere during vegetative growth
A cellular process phenotype observed in the vegetative growth phase of the life cycle in which acetylation of lysine at position 9 of histone H3 in subtelomeric regions occurs to a greater extent than normal.
Identifier: FYPO:0004575
Synonyms: increased histone H3-K9 acetylation at subtelomeric region during vegetative growth; increased histone H3K9 acetylation at subtelomere during vegetative growth; increased subtelomeric histone H3K9 acetylation during vegetative growth
Parent terms: is a increased histone H3-K9 acetylation during vegetative growth
